negative regulation of mitotic DNA replication initiation
Gallus gallus, Gene Ontology annotations

Any process that stops, prevents or reduces the frequency, rate or extent of DNA replication initiation involved in mitotic DNA replication.

Identifier: GO:1903467
Synonyms: down regulation of DNA replication initiation involved in mitotic cell cycle DNA replication; down regulation of DNA replication initiation involved in mitotic DNA replication; down-regulation of DNA replication initiation involved in mitotic cell cycle DNA replication; down-regulation of DNA replication initiation involved in mitotic DNA replication; downregulation of DNA replication initiation involved in mitotic cell cycle DNA replication; downregulation of DNA replication initiation involved in mitotic DNA replication
Parent terms: is a negative regulation of DNA-templated DNA replication initiation; is a negative regulation of mitotic cell cycle DNA replication; is a regulation of mitotic DNA replication initiation
Regulates: negatively regulates mitotic DNA replication initiation
Aspect: biological process
Evidence codes: IEA electronic annotation

Genes annotated directly (1):
- GMNN (geminin DNA replication inhibitor): involved in, IEA
